Relations of Homo sapiens RASSF4 in curated interaction databases, through Pathway Commons

RASSF4 interacts with CENPH (IntAct/BioGRID) [PMID 32296183]; DLG4 (IntAct/BioGRID) [PMID 21653829]; HGS (IntAct/BioGRID) [PMID 32296183]; HMGB1 (HPRD) [PMID 11748221]; IFT20 (IntAct/BioGRID) [PMID 32296183]; MAGEA6 (IntAct/BioGRID) [PMID 25416956, 32296183]; RASSF3 (IntAct) [PMID 20920251]; RASSF5 (IntAct) [PMID 20920251]; SAV1 (IntAct) [PMID 20920251]; STK3 (IntAct/BioGRID) [PMID 20920251, 23455922, 24255178, 24366813, 25416956, 32296183]; STK4 (IntAct/BioGRID) [PMID 20562859, 20920251, 23455922, 24366813, 35271311].